Gene list: GOMF_Y_FORM_DNA_BINDING
Species: Mus musculus
Database: MSigDB 2026.2.Mm, GO molecular function
Description: Y-form DNA binding
Exact source: GO:0000403

Members (5):
Men1, Blm, Rad18, Tipin, Wrn
